Organism: Homo sapiens
Source: miEAA, miRPathDB Reactome mature

microRNAs (2):
hsa-miR-125b-5p hsa-miR-27a-3p

microRNA set: RUNX1 regulates transcription of genes involved in interleukin signaling
